Organism: Rattus norvegicus
Source: Gene Ontology annotations
Aspect: biological process
Evidence codes: IMP mutant phenotype; ISO sequence orthology

Genes annotated directly (2):
- Dgat1 (diacylglycerol O-acyltransferase 1): involved in, IMP PMID:18000880
- Isx (intestine-specific homeobox): acts upstream of or within, ISO

GO term: regulation of vitamin A metabolic process
Any process that modulates the frequency, rate or extent of vitamin A metabolic process.
Identifier: GO:1901738
Synonyms: regulation of vitamin A metabolism
Parent terms: is a regulation of isoprenoid metabolic process
Regulates: regulates vitamin A metabolic process
